Disease: nephrotic syndrome type 7
Species: Caenorhabditis elegans
Database: Alliance of Genome Resources disease annotations
Description: A familial nephrotic syndrome characterized by onset in the first decade of life of progressive renal disease with proteinuria and membranoproliferative glomerulonephritis that has material basis in homozygous or compound heterozygous mutation in the DGKE gene on chromosome 17q22.
Identifier: DOID:0080388
Synonyms: Ig-mediated membranoproliferative glomerulonephritis; Ig-mediated MPGN; immunoglobulin-mediated membranoproliferative glomerulonephritis; immunoglobulin-mediated MPGN; nephrotic syndrome type 7, with membranoproliferative glomerulonephritis; NPHS7
Parent terms: is a autosomal recessive disease; is a familial nephrotic syndrome; is a membranoproliferative glomerulonephritis
Evidence codes: IEA electronic annotation

Associated genes (1):
- dgk-2 (DAGKc domain-containing protein;Diacylglycerol kinase): implicated via orthology, IEA based on DGKE (Hsa)
